Organism: Homo sapiens
Source: miEAA, miRTarBase mature

microRNAs (24):
hsa-miR-6734-3p, hsa-miR-4717-5p, hsa-miR-6758-5p, hsa-miR-6749-3p, hsa-miR-6856-5p, hsa-miR-656-5p, hsa-miR-124-3p, hsa-miR-155-5p, hsa-miR-19b-3p, hsa-miR-1298-5p, hsa-miR-3162-3p, hsa-miR-4694-5p, hsa-miR-6869-5p, hsa-miR-3667-3p, hsa-miR-218-5p, hsa-miR-196a-5p, hsa-miR-483-3p, hsa-miR-610, hsa-miR-21-5p, hsa-miR-4775, hsa-miR-4279, hsa-miR-33b-5p, hsa-miR-33a-5p, hsa-miR-1250-3p

microRNA set: PALLD
